Organism: Mus musculus
Source: Gene Ontology annotations
Aspect: molecular function
Evidence codes: IEA electronic annotation; ISO sequence orthology

Genes annotated directly (2):
- Man2a1 (mannosidase 2, alpha 1): enables, IEA; ISO
- Man2a2 (mannosidase 2, alpha 2): enables, IEA

GO term: mannosyl-oligosaccharide 1,3-1,6-alpha-mannosidase activity
Catalysis of the hydrolysis of the terminal (1->3)- and (1->6)-linked alpha-D-mannose residues in the mannosyl-oligosaccharide Man(5)(GlcNAc)(3).
Identifier: GO:0004572
Synonyms: mannosyl-oligosaccharide (1->3)-(1->6)-alpha-mannosidase activity; mannosyl-oligosaccharide (1->3,6)-alpha-mannosidase activity; mannosyl-oligosaccharide (1->3/6)-alpha-mannosidase activity
Parent terms: is a mannosyl-oligosaccharide mannosidase activity
